Phenotype: Back pain
Species: Homo sapiens
Database: Human Phenotype Ontology gene annotations
Description: An unpleasant sensation characterized by physical discomfort (such as pricking, throbbing, or aching) localized to the back.
Identifier: HP:0003418
Parent terms: is a Abnormality of the vertebral column; is a Pain
Child terms with annotated genes: Low back pain (17)

Genes with this phenotype in their diseases (68):
- ABCD1 (ATP binding cassette subfamily D member 1): Adrenomyeloneuropathy (ORPHA:139399, occasional)
- AKT1 (AKT serine/threonine kinase 1): Meningioma (ORPHA:2495, very rare)
- ALG8 (ALG8 alpha-1,3-glucosyltransferase): Isolated polycystic liver disease (ORPHA:2924, occasional)
- ATP7B (ATPase copper transporting beta): Wilson disease (ORPHA:905, very frequent)
- BAP1 (BRCA1 associated deubiquitinase 1): Meningioma (ORPHA:2495, very rare)
- BRCA1 (BRCA1 DNA repair associated): Familial pancreatic carcinoma (ORPHA:1333, very frequent)
- BRCA2 (BRCA2 DNA repair associated): Familial pancreatic carcinoma (ORPHA:1333, very frequent)
- CAPN3 (calpain 3): muscular dystrophy, limb-girdle, autosomal dominant 4 (OMIM:618129)
- CCND1 (cyclin D1): Von Hippel-Lindau disease (ORPHA:892, occasional)
- CD46 (CD46 molecule): HELLP syndrome (ORPHA:244242, occasional)
- CDKN2A (cyclin dependent kinase inhibitor 2A): Familial pancreatic carcinoma (ORPHA:1333, very frequent)
- CFH (complement factor H): HELLP syndrome (ORPHA:244242, occasional)
- CFI (complement factor I): HELLP syndrome (ORPHA:244242, occasional)
- CLCN7 (Cl-/H+ antiporter 7): Intermediate osteopetrosis (ORPHA:210110, frequent)
- COL2A1 (collagen type II alpha 1 chain): Spondyloepiphyseal dysplasia congenita (ORPHA:94068, occasional)
- CPOX (coproporphyrinogen oxidase): Hereditary coproporphyria (ORPHA:79273, occasional)
- DLL3 (delta like canonical Notch ligand 3): spondylocostal dysostosis 1, autosomal recessive (OMIM:277300, 3/4)
- EMD (emerin): X-linked Emery-Dreifuss muscular dystrophy (ORPHA:98863, frequent)
- FHL1 (four and a half LIM domains 1): X-linked myopathy with postural muscle atrophy (OMIM:300696, 9/9); X-linked Emery-Dreifuss muscular dystrophy (ORPHA:98863, frequent)
- FLI1 (Fli-1 proto-oncogene, ETS transcription factor): Peripheral primitive neuroectodermal tumor (ORPHA:370348, occasional)
- FLNC (filamin C): Muscle filaminopathy (ORPHA:171445, frequent)
- HELLPAR (HELLP associated long non-coding RNA): HELLP syndrome (ORPHA:244242, occasional)
- HGD (homogentisate 1,2-dioxygenase): Alkaptonuria (ORPHA:56, frequent)
- HLA-B (major histocompatibility complex, class I, B): ankylosing spondylitis 1 (OMIM:106300)
- HMBS (hydroxymethylbilane synthase): Acute intermittent porphyria (ORPHA:79276, frequent)
- HTRA1 (HtrA serine peptidase 1): Cerebral autosomal recessive arteriopathy-subcortical infarcts-leukoencephalopathy (ORPHA:199354, frequent)
- KRAS (KRas proto-oncogene, GTPase): Familial pancreatic carcinoma (ORPHA:1333, very frequent)
- LMNA (lamin A/C): Autosomal recessive Emery-Dreifuss muscular dystrophy (ORPHA:98855, frequent); Autosomal dominant Emery-Dreifuss muscular dystrophy (ORPHA:98853, frequent)
- LMX1B (LIM homeobox transcription factor 1 beta): Nail-patella syndrome (ORPHA:2614, frequent); nail-patella syndrome (OMIM:161200, 66/120)
- LRP5 (LDL receptor related protein 5): Isolated polycystic liver disease (ORPHA:2924, occasional)
- MATN3 (matrilin 3): Multiple epiphyseal dysplasia type 5 (ORPHA:93311, very rare)
- MESP2 (mesoderm posterior bHLH transcription factor 2): spondylocostal dysostosis 1, autosomal recessive (OMIM:277300, 3/4)
- NF2 (NF2, moesin-ezrin-radixin like (MERLIN) tumor suppressor): Meningioma (ORPHA:2495, very rare)
- NKX3-2 (NK3 homeobox 2): spondylo-megaepiphyseal-metaphyseal dysplasia (OMIM:613330, 1/3)
- PALB2 (partner and localizer of BRCA2): Familial pancreatic carcinoma (ORPHA:1333, very frequent)
- PALLD (palladin, cytoskeletal associated protein): Familial pancreatic carcinoma (ORPHA:1333, very frequent)
- PDGFB (platelet derived growth factor subunit B): Meningioma (ORPHA:2495, very rare)
- PIK3CA (phosphatidylinositol-4,5-bisphosphate 3-kinase catalytic subunit alpha): Meningioma (ORPHA:2495, very rare)
- PLEKHM1 (pleckstrin homology and RUN domain containing M1): Intermediate osteopetrosis (ORPHA:210110, frequent)
- POLR3GL (RNA polymerase III subunit GL): short stature, oligodontia, dysmorphic facies, and motor delay (OMIM:619234, 1/3)
- PPOX (protoporphyrinogen oxidase): Variegate porphyria (ORPHA:79473, frequent)
- PRKCSH (PRKCSH beta subunit of glucosidase II): polycystic liver disease 1 (OMIM:174050); Isolated polycystic liver disease (ORPHA:2924, occasional)
- RAB32 (RAB32, member RAS oncogene family): Parkinson disease 26, autosomal dominant, susceptibility to (OMIM:620923, 1/1)
- RABL3 (RAB, member of RAS oncogene family like 3): Familial pancreatic carcinoma (ORPHA:1333, very frequent)
- RASA1 (RAS p21 protein activator 1): Parkes Weber syndrome (ORPHA:90307, occasional)
- SEC63 (SEC63 protein translocation regulator): Isolated polycystic liver disease (ORPHA:2924, occasional)
- SFRP4 (secreted frizzled related protein 4): Pyle disease (ORPHA:3005, occasional)
- SLC22A12 (solute carrier family 22 member 12): Hereditary renal hypouricemia (ORPHA:94088, occasional)
- SLC2A9 (solute carrier family 2 member 9): Hereditary renal hypouricemia (ORPHA:94088, occasional)
- SMAD4 (SMAD family member 4): Familial pancreatic carcinoma (ORPHA:1333, very frequent)
- SMARCB1 (SWI/SNF related BAF chromatin remodeling complex subunit B1): Meningioma (ORPHA:2495, very rare)
- SMARCE1 (SWI/SNF related BAF chromatin remodeling complex subunit E1): Meningioma (ORPHA:2495, very rare)
- SMO (smoothened, frizzled class receptor): Meningioma (ORPHA:2495, very rare)
- SPTBN1 (spectrin beta, non-erythrocytic 1): developmental delay, impaired speech, and behavioral abnormalities (OMIM:619475, 1/29)
- SUFU (SUFU negative regulator of hedgehog signaling): Meningioma (ORPHA:2495, very rare)
- SYNE1 (spectrin repeat containing nuclear envelope protein 1): Autosomal dominant Emery-Dreifuss muscular dystrophy (ORPHA:98853, frequent)
- SYNE2 (spectrin repeat containing nuclear envelope protein 2): Autosomal dominant Emery-Dreifuss muscular dystrophy (ORPHA:98853, frequent)
- TBX18 (T-box transcription factor 18): congenital anomalies of kidney and urinary tract 2 (OMIM:143400, 1/12)
- TCIRG1 (T cell immune regulator 1, ATPase H+ transporting V0 subunit a3): Intermediate osteopetrosis (ORPHA:210110, frequent)
- TERT (telomerase reverse transcriptase): Meningioma (ORPHA:2495, very rare)
- TMEM43 (transmembrane protein 43): Autosomal dominant Emery-Dreifuss muscular dystrophy (ORPHA:98853, frequent)
- TNXB (tenascin XB): Classical-like Ehlers-Danlos syndrome type 1 (ORPHA:230839, frequent)
- TP53 (tumor protein p53): Familial pancreatic carcinoma (ORPHA:1333, very frequent)
- TRAF7 (TNF receptor associated factor 7): Meningioma (ORPHA:2495, very rare)
- TRAPPC2 (trafficking protein particle complex subunit 2): Spondyloepiphyseal dysplasia tarda (ORPHA:93284, frequent); spondyloepiphyseal dysplasia tarda, X-linked (OMIM:313400, 2/2)
- VANGL1 (VANGL planar cell polarity protein 1): familial caudal dysgenesis (OMIM:600145)
- VCP (valosin containing protein): inclusion body myopathy with Paget disease of bone and frontotemporal dementia type 1 (OMIM:167320, 4/4); Adult-onset distal myopathy due to VCP mutation (ORPHA:329478, occasional)
- VHL (von Hippel-Lindau tumor suppressor): Von Hippel-Lindau disease (ORPHA:892, occasional)

Further genes annotated to more specific terms (14):
- AEBP1 (AE binding protein 1)
- ALDH18A1 (aldehyde dehydrogenase 18 family member A1)
- ANXA11 (annexin A11)
- BNC2 (basonuclin zinc finger protein 2)
- MEFV (MEFV innate immunity regulator, pyrin)
- MNX1 (motor neuron and pancreas homeobox 1)
- NAB2 (NGFI-A binding protein 2)
- NGF (nerve growth factor)
- PTCRA (pre T cell antigen receptor alpha)
- SPAST (spastin)
- STAT6 (signal transducer and activator of transcription 6)
- TBX6 (T-box transcription factor 6)
- WASHC5 (WASH complex subunit 5)
- WRN (WRN RecQ like helicase)
